Disease: developmental and epileptic encephalopathy 114
Species: Xenopus tropicalis
Database: Alliance of Genome Resources disease annotations
Description: A developmental and epileptic encephalopathy that is characterized by moderately to severely impaired intellectual development, onset of epilepsy within the first 18 months of life, and a choreiform, dystonic, or dyskinetic movement disorder and that has material basis in heterozygous mutation in the SLC32A1 gene on chromosome 20q11.
Identifier: DOID:0051086
Synonyms: DEE114
Parent terms: is a autosomal dominant disease; is a developmental and epileptic encephalopathy
Evidence codes: IEA electronic annotation

Associated genes (1):
- slc32a1 (solute carrier family 32 member 1): implicated via orthology, IEA based on SLC32A1 (Hsa)
